Organism: Homo sapiens
Source: Human Phenotype Ontology gene annotations

Genes with this phenotype in their diseases (45):
- AEBP1 (AE binding protein 1): Classical-like Ehlers-Danlos syndrome type 2 (ORPHA:536532, occasional)
- APC (APC regulator of Wnt signaling pathway): Cenani-Lenz syndrome (ORPHA:3258, occasional)
- BRD4 (bromodomain containing 4): Cornelia de Lange syndrome (ORPHA:199, frequent)
- CANT1 (calcium activated nucleotidase 1): Desbuquois syndrome (ORPHA:1425, frequent)
- CDC45 (cell division cycle 45): Ear-patella-short stature syndrome (ORPHA:2554, occasional)
- CDC6 (cell division cycle 6): Ear-patella-short stature syndrome (ORPHA:2554, occasional); Meier-Gorlin syndrome 5 (OMIM:613805, 1/1)
- CDT1 (chromatin licensing and DNA replication factor 1): Ear-patella-short stature syndrome (ORPHA:2554, occasional)
- CHST3 (carbohydrate sulfotransferase 3): spondyloepiphyseal dysplasia with congenital joint dislocations (OMIM:143095)
- CSGALNACT1 (chondroitin sulfate N-acetylgalactosaminyltransferase 1): Desbuquois syndrome (ORPHA:1425, frequent)
- DVL1 (dishevelled segment polarity protein 1): Autosomal dominant Robinow syndrome (ORPHA:3107, occasional)
- DVL3 (dishevelled segment polarity protein 3): Autosomal dominant Robinow syndrome (ORPHA:3107, occasional)
- FBN1 (fibrillin 1): Shprintzen-Goldberg syndrome (ORPHA:2462, occasional)
- FBN2 (fibrillin 2): congenital contractural arachnodactyly (OMIM:121050, 1/12)
- FLNA (filamin A): Otopalatodigital syndrome type 1 (ORPHA:90650, frequent); Otopalatodigital syndrome type 2 (ORPHA:90652, frequent)
- FLNB (filamin B): Atelosteogenesis type III (ORPHA:56305, frequent); atelosteogenesis type III (OMIM:108721); atelosteogenesis type I (OMIM:108720, 1/1); 1 more
- FZD2 (frizzled class receptor 2): Autosomal dominant Robinow syndrome (ORPHA:3107, occasional); Autosomal dominant omodysplasia (ORPHA:93328, very frequent)
- GDF5 (growth differentiation factor 5): Proximal symphalangism (ORPHA:3250, frequent); acromesomelic dysplasia, Hunter-Thompson type (OMIM:201250); Acromesomelic dysplasia, Hunter-Thompson type (ORPHA:968, very frequent)
- GMNN (geminin DNA replication inhibitor): Ear-patella-short stature syndrome (ORPHA:2554, occasional)
- GPC6 (glypican 6): Autosomal recessive omodysplasia (ORPHA:93329, very frequent)
- HDAC8 (histone deacetylase 8): Cornelia de Lange syndrome (ORPHA:199, frequent)
- HNRNPH1 (heterogeneous nuclear ribonucleoprotein H1): neurodevelopmental disorder with craniofacial dysmorphism and skeletal defects (OMIM:620083, 1/1)
- HSPG2 (heparan sulfate proteoglycan 2): Schwartz-Jampel syndrome (ORPHA:800, occasional)
- LRP4 (LDL receptor related protein 4): Cenani-Lenz syndrome (ORPHA:3258, occasional)
- MACROH2A1 (macroH2A.1 histone): Brachydactyly-elbow wrist dysplasia syndrome (ORPHA:1275, very frequent)
- MAU2 (MAU2 sister chromatid cohesion factor): Cornelia de Lange syndrome (ORPHA:199, frequent)
- NIPBL (NIPBL cohesin loading factor): Cornelia de Lange syndrome (ORPHA:199, frequent)
- NOG (noggin): Proximal symphalangism (ORPHA:3250, frequent)
- NXN (nucleoredoxin): Autosomal recessive Robinow syndrome (ORPHA:1507, frequent)
- ORC1 (origin recognition complex subunit 1): Meier-Gorlin syndrome 1 (OMIM:224690); Ear-patella-short stature syndrome (ORPHA:2554, occasional)
- ORC4 (origin recognition complex subunit 4): Ear-patella-short stature syndrome (ORPHA:2554, occasional)
- ORC6 (origin recognition complex subunit 6): Ear-patella-short stature syndrome (ORPHA:2554, occasional)
- PITX1 (paired like homeodomain 1): Brachydactyly-elbow wrist dysplasia syndrome (ORPHA:1275, very frequent)
- RAD21 (RAD21 cohesin complex component): Cornelia de Lange syndrome (ORPHA:199, frequent)
- RNU4ATAC (RNA, U4atac small nuclear): microcephalic osteodysplastic primordial dwarfism type I (OMIM:210710); Lowry-Wood syndrome (ORPHA:1824, occasional)
- ROR2 (ROR family WNT receptor 2): Autosomal recessive Robinow syndrome (ORPHA:1507, frequent)
- SHOX (SHOX homeobox): Léri-Weill dyschondrosteosis (ORPHA:240, frequent)
- SKI (SKI proto-oncogene): Shprintzen-Goldberg syndrome (ORPHA:2462, occasional)
- SLC26A2 (solute carrier family 26 member 2): Diastrophic dysplasia (ORPHA:628, occasional); Atelosteogenesis type II (ORPHA:56304, very rare)
- SLC35B2 (solute carrier family 35 member B2): leukodystrophy, hypomyelinating, 26, with chondrodysplasia (OMIM:620269, 1/2)
- SMC1A (structural maintenance of chromosomes 1A): Cornelia de Lange syndrome (ORPHA:199, frequent)
- SMC3 (structural maintenance of chromosomes 3): Cornelia de Lange syndrome (ORPHA:199, frequent)
- SMOC1 (SPARC related modular calcium binding 1): Microphthalmia with limb anomalies (ORPHA:1106, occasional)
- TBX5 (T-box transcription factor 5): Holt-Oram syndrome (OMIM:142900, 1/1)
- WNT5A (Wnt family member 5A): Autosomal dominant Robinow syndrome (ORPHA:3107, occasional)
- XYLT1 (xylosyltransferase 1): Desbuquois syndrome (ORPHA:1425, frequent)

Further genes annotated to more specific terms (38):
- CHRNG (cholinergic receptor nicotinic gamma subunit)
- CLCN3 (Cl-/H+ antiporter 3)
- B4GALT7 (beta-1,4-galactosyltransferase 7)
- B3GAT3 (beta-1,3-glucuronyltransferase 3)
- SRCAP (Snf2 related CREBBP activator protein)
- ASXL1 (ASXL transcriptional regulator 1)
- COL27A1 (collagen type XXVII alpha 1 chain)
- GSC (goosecoid homeobox)
- TBX15 (T-box transcription factor 15)
- COL1A1 (collagen type I alpha 1 chain)
- MAP3K7 (mitogen-activated protein kinase kinase kinase 7)
- NOTCH2 (notch receptor 2)
- L1CAM (L1 cell adhesion molecule)
- LMX1B (LIM homeobox transcription factor 1 beta)
- CREBBP (CREB binding lysine acetyltransferase)
- IFITM5 (interferon induced transmembrane protein 5)
- ERCC1 (ERCC excision repair 1, endonuclease non-catalytic subunit)
- DONSON (DNA replication fork stabilization factor DONSON)
- PPFIA3 (PPFI scaffold protein A3)
- EXOC6B (exocyst complex component 6B)
- COL5A1 (collagen type V alpha 1 chain)
- KIF22 (kinesin family member 22)
- EXTL3 (exostosin like glycosyltransferase 3)
- COL5A2 (collagen type V alpha 2 chain)
- PRKAR1A (protein kinase cAMP-dependent type I regulatory subunit alpha)
- ALDH3A2 (aldehyde dehydrogenase 3 family member A2)
- SOX9 (SRY-box transcription factor 9)
- ATR (ATR checkpoint kinase)
- BMP1 (bone morphogenetic protein 1)
- MAFB (MAF bZIP transcription factor B)
- ARID1B (AT-rich interaction domain 1B)
- EP300 (EP300 lysine acetyltransferase)
- CD96 (CD96 molecule)
- B3GALT6 (beta-1,3-galactosyltransferase 6)
- SLC39A13 (solute carrier family 39 member 13)
- SCARF2 (scavenger receptor class F member 2)
- AFF3 (ALF transcription elongation factor 3)
- ERI1 (exoribonuclease 1)

Phenotype: Elbow dislocation
Dislocation of the distal humerus out of the elbow joint, where the radius, ulna, and humerus meet.
Identifier: HP:0003042
Synonyms: Dislocations of the elbows; Elbow dislocations; Radiocapitellar dislocation; Radiohumeral dislocation; Ulnohumeral dislocation
Parent terms: is a Upper extremity joint dislocation; is a Elbow instability
Child terms with annotated genes: Dislocated radial head (50); Bilateral elbow dislocations (3)
